ZNG1A (Homo sapiens): relations recorded in curated interaction databases

ZNG1A interacts with ADAMTS1 (BioGRID) [PMID 33961781]; ADK (BioGRID) [PMID 33961781]; AGAP1 (IntAct/BioGRID) [PMID 26186194, 28514442, 33961781]; ANAPC10 (BioGRID) [PMID 26186194]; APBB2 (BioGRID) [PMID 26186194]; ARL4C (BioGRID) [PMID 33961781]; B2M (IntAct) [PMID 28169297]; B3GNT3 (BioGRID) [PMID 33961781]; B4GALT2 (BioGRID) [PMID 33961781]; BAGE2 (BioGRID) [PMID 33961781]; BEX2 (BioGRID) [PMID 33961781]; BRINP3 (IntAct/BioGRID) [PMID 28514442, 33961781]; BRK1 (IntAct) [PMID 32814053]; BTLA (BioGRID) [PMID 33961781]; C1QB (BioGRID) [PMID 33961781]; C2CD2 (BioGRID) [PMID 33961781]; CCL22 (IntAct/BioGRID) [PMID 28514442, 33961781]; CCL3L1 (BioGRID) [PMID 33961781]; CCL3L3 (BioGRID) [PMID 33961781]; CD79A (BioGRID) [PMID 33961781]; CDHR4 (BioGRID) [PMID 33961781]; CDK20 (BioGRID) [PMID 33961781]; CFTR (IntAct) [PMID 26618866]; CLEC16A (BioGRID) [PMID 36538041]; CLEC2B (BioGRID) [PMID 33961781].
ZNG1A interacts with CLPB (BioGRID) [PMID 33961781]; CNIH4 (IntAct) [PMID 17353931]; COMTD1 (BioGRID) [PMID 33961781]; COX20 (BioGRID) [PMID 26186194]; CST3 (BioGRID) [PMID 33961781]; CTAG1A (BioGRID) [PMID 33961781]; CTAG1B (BioGRID) [PMID 33961781]; CUL3 (BioGRID) [PMID 35563538]; DCTN3 (BioGRID) [PMID 33961781]; DDX39A (BioGRID) [PMID 32393512]; DDX47 (BioGRID) [PMID 26186194]; DHFR2 (BioGRID) [PMID 33961781]; DKKL1 (IntAct/BioGRID) [PMID 28514442, 33961781]; DNAJA2 (BioGRID) [PMID 33961781]; DTWD2 (IntAct/BioGRID) [PMID 26186194, 28514442, 33961781]; DUSP28 (BioGRID) [PMID 27432908]; DYNC2LI1 (BioGRID) [PMID 26186194]; EDN3 (BioGRID) [PMID 33961781]; EGLN1 (IntAct/BioGRID) [PMID 26186194, 28514442, 33961781]; ELK1 (IntAct/BioGRID) [PMID 31980649]; ENDOV (BioGRID) [PMID 33961781]; ERF (IntAct/BioGRID) [PMID 26186194, 28514442, 33961781]; ERN1 (IntAct) [PMID 32814053]; F9 (IntAct/BioGRID) [PMID 28514442, 33961781]; FAM167A (IntAct/BioGRID) [PMID 28514442, 33961781].
ZNG1A interacts with FAM174A (IntAct/BioGRID) [PMID 28514442, 33961781]; FAM3B (IntAct/BioGRID) [PMID 28514442]; FAM43A (BioGRID) [PMID 26186194]; FAM83F (BioGRID) [PMID 33961781]; FDXR (IntAct/BioGRID) [PMID 26186194, 28514442, 33961781]; FKBP1A (IntAct) [PMID 32814053]; FOS (IntAct) [PMID 32814053]; FOXRED2 (BioGRID) [PMID 33961781]; GALNT9 (BioGRID) [PMID 33961781]; GCAT (BioGRID) [PMID 33961781]; GCLM (IntAct) [PMID 17353931]; GPHA2 (IntAct/BioGRID) [PMID 26186194, 28514442]; GRB2 (IntAct) [PMID 32814053]; GXYLT1 (BioGRID) [PMID 33961781]; GZMH (BioGRID) [PMID 33961781]; HIF1A (BioGRID) [PMID 27320910]; HLA-DPB1 (BioGRID) [PMID 33961781]; HOXB1 (BioGRID) [PMID 33961781]; HSCB (IntAct/BioGRID) [PMID 28380382]; HSPA12A (BioGRID) [PMID 26186194, 33961781]; HSPA12B (BioGRID) [PMID 26186194, 33961781]; ICAM1 (IntAct/BioGRID) [PMID 28514442, 33961781]; IL12RB1 (IntAct/BioGRID) [PMID 26186194, 28514442, 33961781]; IL17RA (IntAct/BioGRID) [PMID 28514442]; IL25 (BioGRID) [PMID 33961781].
ZNG1A interacts with INSYN2A (IntAct/BioGRID) [PMID 28514442]; INTS11 (BioGRID) [PMID 26186194]; IQGAP2 (BioGRID) [PMID 33961781]; IQGAP3 (BioGRID) [PMID 26186194]; KLK11 (IntAct/BioGRID) [PMID 26186194, 28514442, 33961781]; KLK15 (IntAct/BioGRID) [PMID 26186194, 28514442]; KLK5 (IntAct/BioGRID) [PMID 26186194, 28514442, 33961781]; KLRF1 (IntAct/BioGRID) [PMID 26186194, 28514442]; LRRC27 (BioGRID) [PMID 33961781]; LYPD1 (IntAct/BioGRID) [PMID 28514442, 33961781]; LYZL1 (BioGRID) [PMID 33961781]; MAD2L2 (IntAct) [PMID 29656893]; MAPK15 (BioGRID) [PMID 33961781]; MELK (IntAct/BioGRID) [PMID 26186194, 28514442, 33961781]; METAP1 (IntAct/BioGRID) [PMID 17353931, 26186194, 28514442, 33961781]; MGARP (BioGRID) [PMID 33961781]; MPZL1 (IntAct/BioGRID) [PMID 28514442]; MRPL23 (BioGRID) [PMID 33961781]; MRPS12 (BioGRID) [PMID 33961781]; MRPS17 (BioGRID) [PMID 33961781]; MTFR1 (IntAct/BioGRID) [PMID 26186194, 28514442]; MUC20 (IntAct/BioGRID) [PMID 28514442, 33961781]; NDP (BioGRID) [PMID 33961781]; NDUFS7 (BioGRID) [PMID 33961781]; NEK4 (IntAct/BioGRID) [PMID 26186194, 28514442, 33961781].
ZNG1A interacts with NPAS1 (BioGRID) [PMID 33961781]; NPPA (BioGRID) [PMID 33961781]; NPRL3 (BioGRID) [PMID 33961781]; NUBP2 (BioGRID) [PMID 33961781]; NXPH3 (BioGRID) [PMID 33961781]; OIT3 (BioGRID) [PMID 33961781]; OXCT2 (BioGRID) [PMID 33961781]; P2RX2 (BioGRID) [PMID 33961781]; PC (IntAct/BioGRID) [PMID 26186194, 28514442, 33961781]; PDGFRA (BioGRID) [PMID 33961781]; PFN3 (BioGRID) [PMID 33961781]; PLBD1 (BioGRID) [PMID 33961781]; PLD6 (BioGRID) [PMID 35007762]; PODN (BioGRID) [PMID 33961781]; POP4 (IntAct/BioGRID) [PMID 26186194, 28514442]; PPM1M (BioGRID) [PMID 33961781]; PPOX (BioGRID) [PMID 26186194]; PRKN (BioGRID) [PMID 35256949]; PROSER2 (BioGRID) [PMID 33961781]; PTPMT1 (IntAct/BioGRID) [PMID 26186194, 28514442, 33961781]; PUS7 (BioGRID) [PMID 33961781]; PWWP3A (BioGRID) [PMID 26186194, 33961781]; QKI (BioGRID) [PMID 33961781]; RAD51C (BioGRID) [PMID 26186194]; RCCD1 (BioGRID) [PMID 33961781].
ZNG1A interacts with RELL2 (BioGRID) [PMID 33961781]; RFPL2 (IntAct/BioGRID) [PMID 26186194, 28514442]; RFXANK (BioGRID) [PMID 33961781]; RPL23 (IntAct/BioGRID) [PMID 26186194, 28514442, 33961781]; RPP30 (BioGRID) [PMID 26186194]; RPP38 (BioGRID) [PMID 26186194]; RPS14P3 (BioGRID) [PMID 33961781]; RPS27 (BioGRID) [PMID 33961781]; RPUSD3 (BioGRID) [PMID 26186194]; RRM2 (IntAct/BioGRID) [PMID 26186194, 28514442, 33961781]; RTEL1 (IntAct/BioGRID) [PMID 26186194, 28514442]; SAMD1 (IntAct/BioGRID) [PMID 26186194, 28514442, 33961781]; SAP18 (BioGRID) [PMID 33961781]; SENP3 (BioGRID) [PMID 33961781]; SERAC1 (BioGRID) [PMID 26186194]; SERPINC1 (IntAct/BioGRID) [PMID 28514442]; SF3B3 (BioGRID) [PMID 33961781]; SFTA2 (IntAct/BioGRID) [PMID 28514442, 33961781]; SIRPD (BioGRID) [PMID 33961781]; SIRT6 (IntAct/BioGRID) [PMID 28514442]; SLAMF1 (IntAct/BioGRID) [PMID 28514442, 33961781]; SLC16A11 (IntAct) [PMID 28666119]; SNX21 (IntAct/BioGRID) [PMID 28514442, 33961781]; SPANXB1 (BioGRID) [PMID 33961781]; SPRTN (BioGRID) [PMID 33567341].
ZNG1A interacts with SPRYD4 (BioGRID) [PMID 33961781]; SSH1 (BioGRID) [PMID 28675297]; SSR4 (IntAct) [PMID 17353931]; SSX3 (IntAct/BioGRID) [PMID 32296183]; ST8SIA4 (IntAct/BioGRID) [PMID 28514442]; TACSTD2 (BioGRID) [PMID 33961781]; TCERG1 (IntAct/BioGRID) [PMID 26186194, 28514442, 33961781]; TGFB1 (BioGRID) [PMID 27684187]; TIMM50 (BioGRID) [PMID 33961781]; TIMP3 (BioGRID) [PMID 33961781]; TMEM25 (BioGRID) [PMID 33961781]; TRAC (IntAct/BioGRID) [PMID 26186194, 28514442]; TRIM67 (BioGRID) [PMID 36215168]; TRMT1L (BioGRID) [PMID 26186194]; TRMT2A (BioGRID) [PMID 33961781]; TRMT6 (IntAct/BioGRID) [PMID 26186194, 28514442, 33961781]; TSHR (BioGRID) [PMID 26186194, 33961781]; TTF2 (IntAct/BioGRID) [PMID 26186194, 28514442]; TUBA1A (BioGRID) [PMID 26186194]; TUBB (BioGRID) [PMID 33961781]; TUBB3 (IntAct/BioGRID) [PMID 28514442]; TUBB8 (IntAct/BioGRID) [PMID 26186194, 28514442, 33961781]; UBXN6 (BioGRID) [PMID 33961781]; UQCRC1 (IntAct) [PMID 32814053]; UXS1 (IntAct/BioGRID) [PMID 26186194, 28514442, 33961781].
ZNG1A interacts with VEGFD (BioGRID) [PMID 33961781]; VWA2 (BioGRID) [PMID 33961781]; WDR59 (BioGRID) [PMID 33961781]; WFDC11 (BioGRID) [PMID 33961781]; WWOX (BioGRID) [PMID 30619736]; XAGE1A (IntAct/BioGRID) [PMID 28514442]; XAGE1B (IntAct/BioGRID) [PMID 28514442]; ZMYND19 (IntAct/BioGRID) [PMID 32296183]; ZNF146 (BioGRID) [PMID 26186194]; ZNG1B (IntAct/BioGRID) [PMID 26186194, 28514442, 33961781]; ZNG1F (IntAct/BioGRID) [PMID 26186194, 28514442, 33961781].